# Cochlear Hair Cell Synapse Proteins Mutations (Age-Related/Congenital)

Organism: Homo sapiens
Source: Enrichr library Elsevier Pathway Collection
Set type: genes taking part in a curated pathway
Resource: http://www.transgene.ru/disease-pathways/

Genes (9):
- CACNA1D (calcium voltage-gated channel subunit alpha1 D)
- GIPC3 (GIPC PDZ domain containing family member 3)
- GNAI1 (G protein subunit alpha i1)
- GRM7 (glutamate metabotropic receptor 7)
- MYO6 (myosin VI)
- OTOF (otoferlin)
- SLC17A8 (solute carrier family 17 member 8)
- SNAP25 (synaptosome associated protein 25)
- STX1A (syntaxin 1A)
